Organism: Homo sapiens
Source: Rat Genome Database disease ontology annotations
Evidence codes: EXP inferred from experiment; IAGP association of genotype and phenotype; ISS sequence or structural similarity

Genes annotated directly (1):
- ALPL (alkaline phosphatase, biomineralization associated): EXP from CTD; IAGP from ClinVar; IAGP from OMIM; 24 more

Disease: adult hypophosphatasia
A hypophosphatasia that has material basis in a heterozygous or compound heterozygous mutation of the ALPL gene on chromosome 1p36.12.
Identifier: DOID:0110913
Synonyms: mild hypophosphatasia
Parent terms: is a hypophosphatasia
